Tfap4
Mus musculus, miEAA, TransmiR Transcription factors precursor

microRNAs (249):
mmu-mir-101b mmu-mir-101c mmu-mir-103-1 mmu-mir-1192 mmu-mir-1199 mmu-mir-12180 mmu-mir-12181 mmu-mir-12186 mmu-mir-12187 mmu-mir-12188 mmu-mir-12191 mmu-mir-12192 mmu-mir-12196 mmu-mir-12197 mmu-mir-12201 mmu-mir-1249 mmu-mir-128-1 mmu-mir-1306 mmu-mir-148a mmu-mir-151 mmu-mir-153 mmu-mir-15a mmu-mir-16-1 mmu-mir-182 mmu-mir-183
mmu-mir-1839 mmu-mir-1843a mmu-mir-186 mmu-mir-1892 mmu-mir-1893 mmu-mir-1929 mmu-mir-1930 mmu-mir-1938 mmu-mir-1945 mmu-mir-1946b mmu-mir-1947 mmu-mir-1956 mmu-mir-1958 mmu-mir-195a mmu-mir-1967 mmu-mir-1970b mmu-mir-1981 mmu-mir-207 mmu-mir-210 mmu-mir-219a-1 mmu-mir-21a mmu-mir-22 mmu-mir-23a mmu-mir-23b mmu-mir-24-1
mmu-mir-24-2 mmu-mir-26b mmu-mir-27a mmu-mir-27b mmu-mir-2861 mmu-mir-3060 mmu-mir-3062 mmu-mir-3064 mmu-mir-3076 mmu-mir-3083b mmu-mir-3084-1 mmu-mir-3084-2 mmu-mir-3086 mmu-mir-3088 mmu-mir-3092 mmu-mir-3097 mmu-mir-30c-1 mmu-mir-30e mmu-mir-3112 mmu-mir-320 mmu-mir-33 mmu-mir-339 mmu-mir-340 mmu-mir-3473a mmu-mir-3473d
mmu-mir-3473e mmu-mir-3535 mmu-mir-3569 mmu-mir-3618 mmu-mir-3960 mmu-mir-3970 mmu-mir-466q mmu-mir-484 mmu-mir-491 mmu-mir-497a mmu-mir-5103 mmu-mir-5104 mmu-mir-5104b mmu-mir-5122 mmu-mir-5123 mmu-mir-5125 mmu-mir-5128 mmu-mir-5131 mmu-mir-5133 mmu-mir-5134 mmu-mir-5615-1 mmu-mir-5616 mmu-mir-5618 mmu-mir-5619 mmu-mir-5621
mmu-mir-5623 mmu-mir-5624 mmu-mir-5627 mmu-mir-6236 mmu-mir-6345 mmu-mir-6371 mmu-mir-6374 mmu-mir-6392 mmu-mir-6403 mmu-mir-6407 mmu-mir-6418 mmu-mir-6546 mmu-mir-6769b mmu-mir-678 mmu-mir-6897 mmu-mir-6898 mmu-mir-6900 mmu-mir-6902 mmu-mir-6905 mmu-mir-6907 mmu-mir-6908 mmu-mir-6911 mmu-mir-6912 mmu-mir-6913 mmu-mir-6914
mmu-mir-6916 mmu-mir-6917 mmu-mir-6920 mmu-mir-6928 mmu-mir-6930 mmu-mir-6931 mmu-mir-6933 mmu-mir-6937 mmu-mir-6943 mmu-mir-6951 mmu-mir-6952 mmu-mir-6955 mmu-mir-6956 mmu-mir-6958 mmu-mir-6959 mmu-mir-6961 mmu-mir-6962 mmu-mir-6965 mmu-mir-6966 mmu-mir-6967-1 mmu-mir-6967-2 mmu-mir-6968 mmu-mir-697 mmu-mir-6970 mmu-mir-6971
mmu-mir-6973a mmu-mir-6974 mmu-mir-6977 mmu-mir-6979 mmu-mir-6984 mmu-mir-6986 mmu-mir-6987 mmu-mir-6988 mmu-mir-6990 mmu-mir-6994 mmu-mir-6999 mmu-mir-700 mmu-mir-7001 mmu-mir-7008 mmu-mir-7009 mmu-mir-7012 mmu-mir-7015 mmu-mir-7016 mmu-mir-7019 mmu-mir-7020 mmu-mir-7021 mmu-mir-7023 mmu-mir-7024 mmu-mir-7026 mmu-mir-7027
mmu-mir-7028 mmu-mir-7035 mmu-mir-7036b mmu-mir-7039 mmu-mir-704 mmu-mir-7042 mmu-mir-7045 mmu-mir-7048 mmu-mir-7052 mmu-mir-7053 mmu-mir-7054 mmu-mir-7055 mmu-mir-7058 mmu-mir-7059 mmu-mir-706 mmu-mir-7061 mmu-mir-7065 mmu-mir-7068 mmu-mir-7070 mmu-mir-7071 mmu-mir-7075 mmu-mir-7077 mmu-mir-7078 mmu-mir-7079 mmu-mir-7080
mmu-mir-7087 mmu-mir-7088 mmu-mir-709 mmu-mir-7090 mmu-mir-7092 mmu-mir-7115 mmu-mir-7116 mmu-mir-7118 mmu-mir-719 mmu-mir-7227 mmu-mir-7231 mmu-mir-7237 mmu-mir-744 mmu-mir-760 mmu-mir-761 mmu-mir-762 mmu-mir-7647 mmu-mir-7653 mmu-mir-7656 mmu-mir-7658 mmu-mir-7661 mmu-mir-7664 mmu-mir-7665 mmu-mir-7667 mmu-mir-7669
mmu-mir-7671 mmu-mir-7674 mmu-mir-7675 mmu-mir-7677 mmu-mir-7682 mmu-mir-7683 mmu-mir-7687 mmu-mir-7688 mmu-mir-7a-1 mmu-mir-7b mmu-mir-8092 mmu-mir-8093 mmu-mir-8095 mmu-mir-8097 mmu-mir-8102 mmu-mir-8104 mmu-mir-8106 mmu-mir-8107 mmu-mir-8108 mmu-mir-8112 mmu-mir-8114 mmu-mir-8118 mmu-mir-877 mmu-mir-96
